Organism: Homo sapiens
Source: Rat Genome Database disease ontology annotations
Evidence codes: IAGP association of genotype and phenotype

Genes annotated directly (5):
- AGXT (alanine--glyoxylate aminotransferase): IAGP from ClinVar PMID:25741868
- UGP2 (UDP-glucose pyrophosphorylase 2): IAGP from ClinVar PMID:25741868
- COL1A1 (collagen type I alpha 1 chain): IAGP from ClinVar PMID:25741868
- KLHL40 (kelch like family member 40): IAGP from ClinVar PMID:23746549
- MC4R (melanocortin 4 receptor): IAGP from ClinVar PMID:10199800

Disease: Spontaneous Fractures
Fractures occurring as a result of disease of a bone or from some undiscoverable cause, and not due to trauma. (Dorland, 27th ed)
Identifier: DOID:9005827
Synonyms: Pathological Fracture; Pathological Fractures; Pathologic Fracture; Pathologic Fractures; Spontaneous Fracture
Parent terms: is a Bone Fractures
